GO term: ATP-dependent H3-H4 histone complex chaperone activity
Species: Candida dubliniensis CD36
Database: Gene Ontology annotations
Description: A histone chaperone that carries a H3-H4 histone complex, driven by ATP hydrolysis.
Identifier: GO:0140665
Synonyms: H3-H4 dimer loading activity; histone H3-H4 dimer loading activity
Parent terms: is a H3-H4 histone complex chaperone activity; is a ATP-dependent histone chaperone activity
Aspect: molecular function
Evidence codes: IEA electronic annotation

Genes annotated directly (1):
- CD36_54260 (uncharacterized protein): enables, IEA
